TG(20:3n6/14:0/20:4(5Z,8Z,11Z,14Z))
Homo sapiens, Harmonizome dataset HMDB Metabolites of Enzymes

Link: http://www.hmdb.ca/metabolites/HMDB53654
Set type: metabolite
Association: protein-metabolite associations by manual literature curation
Measurement: association by literature curation

Genes (34):
- APOA1 (apolipoprotein A1)
- APOA4 (apolipoprotein A4)
- APOA5 (apolipoprotein A5)
- APOB (apolipoprotein B)
- APOC3 (apolipoprotein C3)
- APOE (apolipoprotein E)
- CD36 (CD36 molecule (CD36 blood group))
- CEL (carboxyl ester lipase)
- CES1 (carboxylesterase 1)
- CETP (cholesteryl ester transfer protein)
- CPT1A (carnitine palmitoyltransferase 1A)
- CPT1B (carnitine palmitoyltransferase 1B)
- CPT2 (carnitine palmitoyltransferase 2)
- DGAT1 (diacylglycerol O-acyltransferase 1)
- DGAT2 (diacylglycerol O-acyltransferase 2)
- LIPA (lipase A, lysosomal acid type)
- LIPC (lipase C, hepatic type)
- LIPE (lipase E, hormone sensitive type)
- LIPF (lipase F, gastric type)
- LIPG (lipase G, endothelial type)
- LPL (lipoprotein lipase)
- MGLL (monoglyceride lipase)
- MOGAT1 (monoacylglycerol O-acyltransferase 1)
- MOGAT2 (monoacylglycerol O-acyltransferase 2)
- MOGAT3 (monoacylglycerol O-acyltransferase 3)
- MTTP (microsomal triglyceride transfer protein)
- P4HB (prolyl 4-hydroxylase subunit beta)
- PLB1 (phospholipase B1)
- PNLIP (pancreatic lipase)
- PNLIPRP1 (pancreatic lipase related protein 1)
- PNLIPRP2 (pancreatic lipase related protein 2 (gene/pseudogene))
- PNPLA3 (patatin like domain 3, 1-acylglycerol-3-phosphate O-acyltransferase)
- PNPLA4 (patatin like domain 4, phospholipase and triacylglycerol lipase)
- SLC27A1 (solute carrier family 27 member 1)
